Organism: Homo sapiens
Source: Probes & Drugs

Targets (8):
- PIK3CA (phosphatidylinositol-4,5-bisphosphate 3-kinase catalytic subunit alpha): inhibitor; drug target
- PIK3CB (phosphatidylinositol-4,5-bisphosphate 3-kinase catalytic subunit beta): inhibitor; drug target
- PIK3CD (phosphatidylinositol-4,5-bisphosphate 3-kinase catalytic subunit delta): inhibitor; drug target
- PIK3CG (phosphatidylinositol-4,5-bisphosphate 3-kinase catalytic subunit gamma): inhibitor; drug target
- PIK3R1 (phosphoinositide-3-kinase regulatory subunit 1): inhibitor; drug target
- PIK3R2 (phosphoinositide-3-kinase regulatory subunit 2): inhibitor; drug target
- PIK3R3 (phosphoinositide-3-kinase regulatory subunit 3): inhibitor; drug target
- PIK3R5 (phosphoinositide-3-kinase regulatory subunit 5): inhibitor; drug target

Compound: RECILISIB
